# Diflorasone diacetate

Organism: Homo sapiens
Source: DSigDB
Evidence: approved drug, PubChem bioassay activity

Targets (6):
- NR3C1 (nuclear receptor subfamily 3 group C member 1): IC50 0.0064 uM; Ratio Potency (uM) 0.00756242 uM
- CHRM4 (cholinergic receptor muscarinic 4)
- NFE2L2 (NFE2 like bZIP transcription factor 2): Potency 0.0092 uM
- CFTR (CF transmembrane conductance regulator)
- AR (androgen receptor): Potency 0.0075 uM; Potency 0.0134 uM; Ratio Potency (uM) 0.0145209 uM
- KCNQ1 (potassium voltage-gated channel subfamily Q member 1)
